Organism: Nakaseomyces glabratus CBS 138
Source: Gene Ontology annotations
Aspect: biological process
Evidence codes: IEA electronic annotation; IGI genetic interaction; IMP mutant phenotype

Genes annotated directly (18):
- ORI1: acts upstream of or within, IMP PMID:33101372
- GCN4 (amino acid starvation-responsive transcription factor GCN4): acts upstream of or within, IMP PMID:40677213
- SKN7 (kinase-regulated stress-responsive transcription factor SKN7): acts upstream of or within, IMP PMID:18375620; IMP PMID:19693686
- GSH2 (glutathione synthase): acts upstream of or within, IMP PMID:37105080
- MSN2 (stress-responsive transcriptional activator MSN2): acts upstream of or within, IMP PMID:18375620
- CTA1 (catalase A): acts upstream of or within, IMP PMID:19811500; IMP PMID:18375620; IMP PMID:37105080
- PST2: acts upstream of or within, IMP PMID:33630938
- AP1: acts upstream of or within, IMP PMID:18375620; IEA
- TRX2 (thioredoxin TRX2): acts upstream of or within, IMP PMID:37105080
- CAGL0E04356g: acts upstream of or within, IMP PMID:25479837
- SOD1 (superoxide dismutase SOD1): acts upstream of or within, IMP PMID:25479837
- TRR2 (thioredoxin-disulfide reductase TRR2): acts upstream of or within, IMP PMID:37105080
- MSN4 (stress-responsive transcriptional activator MSN4): acts upstream of or within, IMP PMID:18375620
- GCN2 (serine/threonine-protein kinase GCN2): acts upstream of or within, IMP PMID:40677213
- NTH1: acts upstream of or within, IMP PMID:33356857; IMP PMID:39853120
- TRR1 (thioredoxin-disulfide reductase TRR1): acts upstream of or within, IGI with CGD:CAL0132754 PMID:37105080
- TPS2 (trehalose-phosphatase TPS2): acts upstream of or within, IMP PMID:39853120
- ATG1 (serine/threonine protein kinase ATG1): acts upstream of or within, IMP PMID:30761093

Genes annotated directly: acts upstream of or within, IEA (7):
CAGL0E00649g CAGL0F06985g CAGL0H06831g CAGL0K10252g CCP1 HOG1 TDH3

Further genes annotated to more specific terms (6):
CAGL0K05813g, GLR1, GPX2, LYS7, TSA1, YBP1

GO term: cellular response to oxidative stress
Any process that results in a change in state or activity of a cell (in terms of movement, secretion, enzyme production, gene expression, etc.) as a result of oxidative stress, a state often resulting from exposure to high levels of reactive oxygen species, e.g. superoxide anions, hydrogen peroxide (H2O2), and hydroxyl radicals.
Identifier: GO:0034599
Parent terms: is a response to oxidative stress; is a cellular response to chemical stress
Child terms with annotated genes: cellular response to reactive oxygen species (11)
